microRNA set: GRB2
Species: Homo sapiens
Database: miEAA, NPInter mature

microRNAs (43):
hsa-miR-100-5p hsa-miR-103a-2-5p hsa-miR-1236-3p hsa-miR-1248 hsa-miR-1323 hsa-miR-15a-3p hsa-miR-15b-3p hsa-miR-16-1-3p hsa-miR-185-3p hsa-miR-195-3p hsa-miR-196a-3p hsa-miR-196b-3p hsa-miR-1972 hsa-miR-19a-3p hsa-miR-19b-1-5p hsa-miR-19b-2-5p hsa-miR-2054 hsa-miR-3144-3p hsa-miR-3153 hsa-miR-3173-3p hsa-miR-3179 hsa-miR-32-3p hsa-miR-3202 hsa-miR-331-3p hsa-miR-363-3p
hsa-miR-424-3p hsa-miR-4269 hsa-miR-4282 hsa-miR-4306 hsa-miR-4311 hsa-miR-497-3p hsa-miR-548a-3p hsa-miR-548d-3p hsa-miR-548e-3p hsa-miR-548f-3p hsa-miR-548o-3p hsa-miR-548x-3p hsa-miR-555 hsa-miR-583 hsa-miR-590-3p hsa-miR-598-3p hsa-miR-618 hsa-miR-877-3p
